amide biosynthetic process
Homo sapiens, miEAA, miRPathDB GO Biological process mature

microRNAs (54):
- hsa-let-7a-5p
- hsa-let-7b-5p
- hsa-miR-100-5p
- hsa-miR-107
- hsa-miR-1180-3p
- hsa-miR-125a-5p
- hsa-miR-125b-5p
- hsa-miR-1260b
- hsa-miR-138-5p
- hsa-miR-149-5p
- hsa-miR-155-5p
- hsa-miR-16-5p
- hsa-miR-17-3p
- hsa-miR-17-5p
- hsa-miR-182-5p
- hsa-miR-186-5p
- hsa-miR-18a-3p
- hsa-miR-191-5p
- hsa-miR-193b-3p
- hsa-miR-196b-5p
- hsa-miR-197-3p
- hsa-miR-218-5p
- hsa-miR-222-3p
- hsa-miR-25-3p
- hsa-miR-26a-5p
- hsa-miR-27a-3p
- hsa-miR-27b-3p
- hsa-miR-30a-5p
- hsa-miR-320c
- hsa-miR-324-3p
- hsa-miR-324-5p
- hsa-miR-331-3p
- hsa-miR-34a-5p
- hsa-miR-378a-3p
- hsa-miR-423-3p
- hsa-miR-4464
- hsa-miR-4748
- hsa-miR-484
- hsa-miR-494-3p
- hsa-miR-505-5p
- hsa-miR-518c-3p
- hsa-miR-518d-3p
- hsa-miR-615-3p
- hsa-miR-625-3p
- hsa-miR-652-3p
- hsa-miR-6716-3p
- hsa-miR-6740-5p
- hsa-miR-6885-5p
- hsa-miR-744-5p
- hsa-miR-877-5p
- hsa-miR-92a-3p
- hsa-miR-92b-3p
- hsa-miR-93-3p
- hsa-miR-99a-5p
